Organism: Mus musculus
Source: miEAA, miRTarBase mature

microRNAs (12):
- mmu-miR-3470a
- mmu-miR-3064-5p
- mmu-miR-129-5p
- mmu-miR-202-5p
- mmu-miR-712-5p
- mmu-miR-329-3p
- mmu-miR-129-2-3p
- mmu-miR-129-1-3p
- mmu-miR-362-3p
- mmu-miR-3085-3p
- mmu-miR-331-3p
- mmu-miR-1896

microRNA set: Slc17a8
